Organism: Rattus norvegicus
Source: Gene Ontology annotations
Aspect: biological process
Evidence codes: ISO sequence orthology

Genes annotated directly (3):
- Nbeal2 (neurobeachin-like 2): acts upstream of or within, ISO
- Zfp385a (zinc finger protein 385A): acts upstream of or within, ISO
- Vps33b (VPS33B, late endosome and lysosome associated): involved in, ISO

GO term: platelet alpha granule organization
A process that is carried out at the cellular level which results in the assembly, arrangement of constituent parts, or disassembly of a platelet alpha granule. A platelet alpha granule is a secretory organelle found in blood platelets.
Identifier: GO:0070889
Synonyms: platelet alpha granule organisation; platelet alpha-granule organization
Parent terms: is a secretory granule organization
